# hsa-miR-196a-5p

Organism: Homo sapiens
Source: ENCORI (starBase), predicted sites supported by Argonaute CLIP-seq

Targets (1460):
NAV2, MBNL2, E2F2, ZCCHC14, ZNF587, MAL2, TRIM41, TJP1, TMEM64, LPIN2, SOX12, TRAM2, TK1, RPS15, ESRP2, EDA, ITM2B, UQCC4, ITPRID2, PLD3, FEM1A, CCL7, XRN1, PORCN, TEAD3,
AKAP11, KDELR2, FGD6, RP2, FKTN, GLG1, PATL1, FOXK1, SLC6A6, CNTRL, PHF19, ABHD14B, XPO4, DCLK1, CRY2, E2F7, SYT9, ZCCHC9, CDK4, CTSD, CHIC1, SGPP1, RGS16, AJUBA, ARRDC4,
GNL3L, SENP1, OSMR, PLEKHH1, INO80E, FLI1, TMPPE, STARD13, MAST4, DENND4B, CDC7, LYSMD2, OPA1, ZNF592, DCAF7, STMP1, RMDN3, KLF9, ZC3HAV1, RACGAP1, ZNF704, FASN, RLIM, KREMEN1, ZNF670,
SIRT5, KMT2D, SSR1, C19orf47, RPRD2, GNA12, FERRY3, CREB3L2, TWF2, CCNJL, BRMS1L, CELSR3, PMF1, CLDN12, ZSCAN25, OPA3, PTTG1IP, WDFY3, C4orf46, ATP2A2, NUP160, DUSP5, GATAD2B, ACTL6A, RAB29,
SLC9A6, NLK, DIXDC1, ACER3, BMPR2, BZW2, ST3GAL4, LIMD2, SH3BGRL, ZFHX4, GPALPP1, ZBTB26, SCN2B, SLC60A2, GOLGA7, CD80, CHMP1B, ZNF28, IQANK1, STOX2, AGO1, SLC38A1, TIMM23, RAP2C, TBKBP1,
GOSR2, LRRC40, DUSP16, THY1, CDC25B, MLYCD, KCNJ11, MAPK8, HOXA5, UFM1, AHCTF1, PPP4C, ERCC6, SEMA3A, TIMM17B, COPS7B, PACRGL, ZNF10, PSD3, C3orf52, IQCB1, ZNF281, GPR107, ZNRF3, GLYR1,
CS, PDPR, BEX4, CKAP2, ARHGAP29, LRRC58, ACAP2, TK2, RDX, PIP5K1A, DNAJC5, UGCG, LMBRD2, TP53, MAP3K21, XK, FYRD1, TUG1, CCPG1, TNKS, SRSF5, CADM4, PITHD1, FBN1, NCOA3,
KLHL23, H2AZ2, BACE2, ACLY, PKM, PDPK1, ORC6, MED10, WDR73, TGFB1I1, EPN2, C18orf21, RUFY3, NABP2, SLF2, ZNF516, CALM3, GDAP2, DICER1, CACFD1, ZNF609, NUP58, NAT14, TIMP1, IGF2BP3,
CDKN1B, SERP1, CTNS, WIPF1, FOXRED1, BRCA1, PPP1R16B, PRR5-ARHGAP8, TIMM10B, RBM25, SSRP1, SIN3A, UBXN7, HECTD4, TRPC3, GIT2, FAM168B, MYCL, MAP3K1, TBX5, PEG10, HELB, DIABLO, DLST, LIN28B,
PGM2L1, AC012184.2, HP1BP3, SDC3, AMMECR1L, CTPS1, SLC16A14, SLC4A7, ZNF518A, SPPL2B, SHOC2, CCDC174, SRD5A1, MAP3K11, SLC6A8, LRRC23, XIAP, ACVR1B, ULBP2, ENTREP3, SLAMF6, BTF3L4, PLEKHA3, ARHGAP8, LIX1L,
THSD8, GPD2, PARM1, COL12A1, CD81, INO80D, ZSWIM1, ATP6V1B2, AC012213.5, PLAGL2, AAK1, SMPD1, PBX1, SYNPO, MTDH, RASGRP1, TMEM256-PLSCR3, GPATCH8, GNG5, CHST10, SFMBT1, SLC12A2, C18orf54, CBFA2T3, MIB1,
PALLD, TOB2, ADAM15, PRR13, XPNPEP1, DSTYK, BZW1, HIP1, C19orf53, GIT1, CDKN1A, TBL1XR1, CDIN1, CCT2, SLC48A1, MAP4K4, ZRANB2, IGSF3, NEDD4L, HELZ, MED1, CAPZA2, CDV3, RANBP10, SNTB2,
JMY, PTCHD4, PLEKHG4, RAPGEF5, GAN, SPECC1L-ADORA2A, MARS2, NKX3-2, ERGIC1, CBX2, NECTIN1, NCDN, HOXA1, TMX1, YWHAZ, IGF1R, NUP98, SAMD12, DERPC, ALG9, TNFRSF1B, EEA1, MBNL3, EOGT, XPNPEP3,
SNRNP200, ANKRD52, ABCC10, RPS27A, RNF7, HAS2, SLC35D2, SLC1A2, IPO5, ANXA1, C3orf38, RBFOX2, DTNA, MMP2, TMEM121B, CYSTM1, NTN4, SP100, PLEC, PDE4A, MALT1, PDE7B, GJC1, DMTN, SF3A1,
KRAS, LAMC1, ZNF512B, NME4, ARL4C, DESI2, SNX17, EDN1, DFFA, DNAJB9, SEMA3D, PPIP5K2, CDK19, RPL27A, EIF3F, RDH10, VSNL1, PPP1R2, BIN3, FKBP10, SUOX, ZNF792, NRAS, PRMT1, DPH1,
PHF3, BACH1, POLR2D, CBX5, DEF8, ZNF740, POFUT4, AMOT, LRRC17, RPUSD3, AHR, SCAMP5, LCP1, SLC25A40, SNTG1, ZBTB5, SCAMP1, SOX11, HOMEZ, ARHGAP20, RNF20, LDOC1, CACNA2D1, PDP2, TRIQK,
FBXL12, RETREG3, TTYH3, LRRC10, SFSWAP, OTX1, ZFYVE26, ZKSCAN1, NKAPD1, SLC36A1, PALD1, RCC2, GORASP1, PGR, TNFRSF10B, NKIRAS1, FHIP1A, SMG7, TBC1D12, ZNF200, LDB3, TPD52L2, RBM19, AC020915.4, GALNT1,
ZBTB6, PTCHD1, CAMKV, GTPBP2, FBXW2, FIGNL2, PSENEN, ZNF331, VGLL3, GALNT7, WASF2, MEIS2, CCNT2, PEAK1, ABHD2, FAM135A, LASP1, BCL11A, BCORL1, RGMB, HOXB7, PDCD7, CCNJ, YWHAB, CDC50B,
BCAM, PPP2R2A, IDH1, QKI, ACTB, NOL10, PTP4A1, MYO19, EXOC8, PSME4, SMARCA1, SLC25A37, AP1S1, G3BP1, USP46, RASL11B, OSBPL1A, ABL2, PLBD2, OTUD6B, SAXO6, IGDCC4, KRT8, ZNF197, CHST9,
ATP6V1C1, BCAT1, TBPL1, PPIA, SEC14L1, C9orf152, PLPPR4, VCF1, MSI1, CHM, DERL2, ARID5B, TMTC3, PPARA, PIGA, C2CD2, EIF1AX, ELK4, ASB6, BLTP3A, CCR7, RHPN2, RBM38, MIDEAS, GGA3,
SETX, CTPS2, GRK3, ACP1, ZNF202, ARPP19, PGAP2, EDEM3, LOXL2, GID4, PTPRD, FBXO21, MEF2D, PBX3, SLC49A4, PLEKHG6, PPTC7, CCDC126, CRIM1, TUBGCP4, KCNC4, ABCA3, SOWAHA, DDX19B, SRL,
ONECUT2, CEP120, LRIG3, PDCL, PLA2G3, SERPINB9, RLIG1, PTCD1, REPIN1, HSD3B7, DLGAP1, ERLIN2, HIC2, CDCA8, PUS7L, HOXD8, RTL8C, LCLAT1, MARCHF7, CAP1, ULK3, OXA1L, ZMYND11, C9orf72, GFOD1,
CHD4, YY1, ARL4D, ITPRIPL2, CTNND1, KLHL15, PRMT2IP, TMEM201, UCHL5, DEDD, FGFR3, SMARCAD1, LPAR3, IPO9, RAD23B, NHLRC2, CNP, MTF2, SLC12A9, HAND1, RNASEH2A, APBB3, FKBP15, PSMB2, XKR8,
SRP9, C1QL3, HOXA7, WDR41, FAM234B, POLR3A, MARCKSL1, HABP4, KDM4A, DUSP2, ARMCX3, MRPS25, CASK, DAG1, COL1A2, MAML3, SNX4, RIMOC1, CRKL, ABLIM1, ATG4A, TNFSF9, SPINDOC, CXCL1, ENSA,
MTMR12, DNM3, PLCB2, ATP2B4, AZIN1, DCTN4, HELLS, CDK12, LIPH, TNFAIP3, AP001931.2, DMD, ZNF710, GATM, FXR1, ZNF462, MAPK11, LGR4, PGAP3, DYRK2, ADM2, SOCS1, EFHD2, SEC14L5, MRPL19,
LONP2, HOXC8, AVPI1, ABI1, ELF4, DORIP1, MAP3K2, ATP11C, PNKD, PSMD11, COPG1, BBX, TMEM181, ITGB8, NHLRC3, BBS10, PRRX1, POU2F1, LRIG2, NIPA1, GPCPD1, POM121C, TMPRSS2, IRF4, PLXND1,
YOD1, CCND2, SREK1IP1, COL24A1, PNO1, AGFG1, ATP2B3, CEMIP, AC022400.5, SP4, SAMD4B, AP3M1, SOCS5, TRAK1, SMURF1, PRKACB, TGFBR2, UBN2, OGG1, PPP2R5D, RHEB, SEC24A, ERG28, ZNF566, RNF38,
NME6, LAPTM4B, WASL, GNG10, IGF2BP2, ATP5MJ, SHMT2, AMPD2, TRIM13, ITGA2, MIEF1, STAT3, DDX6, TMOD2, CBL, UFL1, MED12, FBXO44, PLXNA2, RELL1, SLC16A10, FADS2, SH3PXD2B, SLC71A2, UBQLN2,
XYLT2, FAS, NEU3, ATP13A2, HOOK1, PSKH1, COL6A2, FZD5, SEMA4C, ATXN1, CHTF8, MARCKS, GOLGA3, ANKRD46, SRD5A3, VPS25, RCAN1, MPDZ, SCHIP1, COL3A1, SARAF, FAM120C, SMCHD1, SMAP2, RNF114,
MYBL1, USP38, EMC10, CELF2, FBXO41, HOXD1, PLSCR4, CANT1, PIGU, ZBTB39, BPNT2, SMAD5, APH1A, STEAP2, FBXO45, EFCAB14, STEAP3, CREBL2, ZFR, DIMT1, SYNPO2L, ZFYVE16, RNFT1, ATPAF1, SMUG1,
COL5A2, FNIP2, BRAP, CAPZA1, RCC1, ERGIC2, LTN1, EEF2K, ZNF473, DNAJC25-GNG10, IFNLR1, GFM1, IQCJ-SCHIP1, GPX8, TSC1, ADRB1, SEPTIN2, UBE2G2, RPH3A, ULK2, PHLDA1, TEX261, ALDH1L2, NSD1, TTLL4,
TJAP1, NAP1L1, RRP1B, SMC3, TMEM87A, ILF3, SIRAL2, AKIRIN2, NR2F6, POLR3D, BLOC1S6, FAM219A, USP25, BIRC6, PRKCI, SLC25A32, SSH1, PIEZO1, CLCN5, PCBP4, TLNRD1, IGFBP3, SRRT, PABPN1, LPP,
AMPD3, KBTBD8, MTNAP1, MED28, CASP3, LMO7, YME1L1, DDHD1, FOXRED2, SEC24D, ZNF652, PRKCH, BCL2L12, SPECC1L, ELMOD2, LHPP, WASF3, UBE2T, VPS37D, EEIG1, SURF4, COIL, NEMP1, SEPTIN7, RIOX1,
GTPBP3, TMEM184B, ZNF697, CLIC4, RDH11, PDE4DIP, PANK2, ARFGEF1, SDCBP, SYNCRIP, ZFX, SVIP, ABI2, STX12, BCL7A, NR2C2, ABCG2, COPZ1, ELOVL4, PRKAA2, FANCI, C8orf58, AURKA, PLXNA1, HMGA1,
VTA1, AXL, WDFY2, TP53INP2, CDK6, ZBTB24, HSPA9, SNX16, NPEPPS, ATP6V1F, GOLGA5, SERPINE1, HEATR5B, PRRG1, LAMA4, ROCK1, INPP5B, PDE2A, PTN, TRIP10, PHF8, RPS23, ILRUN, PDXK, USP53,
TAOK1, YLPM1, BIRC3, MRTFA, C1orf115, NUP155, FMNL3, FN1, PWWP2A, BAHD1, ADAM9, UBE2D3, RMI2, CSRNP3, PRSS22, MARS1, ZNF211, FAM241A, SMIM3, SIKE1, EI24, CPSF1, TMEM161B, LMLN, IGF2BP1,
DMPK, LAMTOR5, HTD2, OARD1, SUV39H1, MIDN, RPL35A, NARS1, STIMATE, DARS2, AL135905.2, G3BP2, SLC25A24, KIF5B, DIAPH2, ACTR1A, TRPM4, SYT4, INTS2, RAP1GAP2, CSDE1, OLR1, WDFY1, SLC7A11, DCAF12,
IDS, AC244197.3, HOXA9, KMT5A, AMFR, CALD1, JCAD, PDLIM7, SMAD6, L1CAM, RAB11FIP4, E2F6, FAXC, STRN, MSN, TES, KLHL12, DDX18, POLDIP3, CALM1, TTLL11, SLC38A2, ZCCHC24, EPB41L4B, ST3GAL2,
NFAT5, SMARCC1, DUSP4, TMEM38B, KLHL8, RPP25L, SUFU, KIAA0319L, S1PR1, GMPR2, PHACTR4, RFWD3, PNPLA3, EPB41L2, DCAF15, ALG8, BEGAIN, HOXC11, ERVK3-1, ZNF507, PDE12, KATNAL1, PLN, HSPB7, ATF6,
PREPL, KCTD2, RASSF8, SLC16A13, RALY, FBXL19, CLNS1A, C2orf68, USP24, ERI2, MATCAP1, STK40, RAD9A, R3HDM4, EDA2R, LRRC20, ZBTB34, PAIP2B, GEMIN7, RBM8A, CHD8, TMEM167A, VPS33A, RICTOR, ABL1,
DPY19L1, NKX3-1, TNFSF10, CDC50A, TMEM138, YWHAE, LZTS3, CLP1, GGA2, MECP2, CHUK, ITPKB, KCTD21, TMTC1, GNPTAB, ACTC1, TSPYL2, ZNF341, MRPS7, GRPEL2, PDGFB, POLR2M, AC048338.1, RBM15B, SLC6A1,
EIF4B, IFT80, STX16, PTK2, DOC2A, TERF1, RAD18, NRXN1, RANBP2, PARS2, ANKFY1, CHST14, PRKAR1A, DDX19A, THEM6, ARCN1, ZMYM3, ZNF644, PPM1H, LNPEP, PNP, E2F3, SOS1, MAPK1IP1L, DHX33,
SCD, CLSTN1, GALC, ZNF280B, GLIPR1, FGD1, TUSC2, TRIM2, PUDP, CCDC25, MAP4K3, CHD3, MTURN, H3-3B, CTBP1, SNAPIN, ATP10D, SOX13, METTL17, VCL, SMC1A, XRCC5, SH3PXD2A, MAFG, CDR2,
PCGF5, SLC66A1, MAGT1, LCOR, YIPF5, SNX19, DOCK5, BTN2A1, ZNF623, CYP2U1, GEMIN5, SPIN1, DCDC2, TCF4, UNC119B, PRSS12, PRPS1, AC048338.2, PLSCR3, PRPF8, ISYNA1, CD59, CDS2, PRUNE2, RANBP17,
CERS2, TMEM168, ZNF862, E2F5, TARBP2, ABCC5, SLC5A6, GOLT1B, TSPAN18, TWF1, COL1A1, HMG20A, SPTSSA, FOXJ3, C6orf120, PTPRU, RRM2, RAB3GAP2, EHD1, SLC20A1, PDE4B, TNS1, HOXC10, CDIPT, ITGAV,
SLC2A12, TGFBR3, FZD3, RTL8A, CEMIP2, GYG2, IRS2, SORBS1, SEPTIN11, LANCL1, CTDSP2, PFKL, KHNYN, MYDGF, CLDN1, APEX2, ADGRG1, EIF4A2, TSPYL1, HOXB6, DCP2, RAB40C, FUT8, MKLN1, IL10RB,
WAC, FNDC3A, EPS15, SYNJ2BP, RFC1, SOCS4, UBE2K, SUCO, FNIP1, TRIM65, OSBPL8, ZCCHC3, SNX11, API5, LYSMD3, EML1, PEX11B, SLC45A4, RASL10B, TMEM43, HIPK1, ARMCX1, SLK, SOBP, RFX6,
CD200R1, CDYL, GPAT3, GXYLT1, RASA2, GANAB, HOXB8, UBXN8, SH3GLB1, SMCR8, PFN2, TOR1AIP2, VMP1, TNRC6A, NR4A2, TMED5, PRLR, CDH1, PSMG2, LNPK, LRRC59, LARP4, GUCY1A1, DIP2A, SETD7,
MTMR14, CPE, MED13, LSM11, TFPI, EIF4E2, TPP1, FXYD5, KMT2C, FZD4, LIFR, STK4, UBE4B, ARID3B, KCTD10, SPRING1, ZNF689, BASP1, DMTF1, ZSCAN12, TSPAN3, TTL, ATP6V1A, RAB7A, SLC31A1,
RNMT, SNRK, EEIG2, TGFBR1, PLPP6, ATP1A2, GTPBP1, PARD6B, AFDN, CPA4, MINDY1, DDN, MTUS1, KDM5A, PGRMC1, C5orf22, FAM43A, NQO1, MIER1, NDST2, PINK1, CCDC47, WDR37, CAPN7, PCTP,
XPO6, NSD2, UHMK1, CCL22, CPNE1, ADIPOR2, SLC5A3, GAB1, FOXK2, AL160269.1, ARHGAP28, NKIRAS2, HECW2, ING5, SPEN, TEAD1, SP3, NR6A1, LPCAT1, TRAPPC10, CHST3, RBM12B, FIGN, ADAT1, SERTAD2,
OVCA2, PITX1, PTPN9, GTF2A1, NRARP, TNPO1, B3GNT5, EIF4EBP2, EIF4G2, AFF4, HMGA2, TAF4, PXMP4, CDK8, AKAP13, RAMAC, NXPE3, CDC25A, HIC1, ACVR2B, QARS1, CALCOCO2, GATA6, FBXO27, SNX24,
EPC2, PPP1R15B, TMEM230, RALB, CDC34, GLUL, TATDN2, MLF2, TET3, NAV1, HNRNPUL1, ZBTB10, LARP1, BRF2, ANKS1A, UBA1, S100PBP, KCNJ2, IGDCC3, DKK3, KDM7A, SNX1, EIF2AK1, CCSAP, P2RY1,
ADAR, HIF1AN, INTS6L, ZNF354B, FKBP14, GAS7, FAM222B, MTERF1, AL451062.2, DGCR8, TMOD3, EPAS1, MBNL1, TTLL7, DNAJC27, MGAT4A, CPEB3, KBTBD6, ANKRD49, AURKB, GPR137, RAB10, YIPF6, TRRAP, PAQR3,
SEC22C, BCL2L2-PABPN1, EXOC5, SDE2, CEP350, PLEKHA2, ATP2B1, CDCA7L, PRTG, AEN, NFKBIA, BLOC1S1, TXNRD1, ATOSB, ADRB2, PFKFB3, PRELID2, INSR, TANC2, SFT2D3, TXLNA, AUH, TRABD, PHF6, CHD9,
RPP14, CDK16, SVIL, SLC25A44, TMEM143, HS2ST1, USP22, NOL4L, PTGR1, SELENON, SLC1A4, CPD, SLC30A6, SLC35A2, ETNK1, STX3, SMAD4, ACER2, PARP9, ZNF343, HSP90AA1, CPOX, RBM26, PDCD4, BAK1,
TBC1D13, DTX2, ADAMTS5, PRKAB2, WDR82, MSMO1, EPHA7, PLEKHA8, ESPL1, STAT2, UBXN2B, PRP4K, MMS22L, HDLBP, RTKN, TRIM71, MAPK1, TMEM245, MRPL34, LBR, HOXB13, HOXB4, PPP1R16A, RIOK3, EHF,
CMTM6, NUBP2, CCDC71L, CSTF2T, RTTN, SEPTIN8, PRDM2, SH2B3, DNAJC10, KIAA1549L, BGN, MAPK6, NUAK2, ZNF275, HSPG2, TRIM32, TP53INP1, CDC42SE1, PHC3, DDI2, PRPF38B, B4GALT1, VEZT, ENTPD4, ACP3,
RASSF3, ZNF24, JOSD1, KPNA4, RARS1, ABT1, KLHL42, PAFAH1B2, AGPAT5, ANP32E
